Golgi cisterna (GO:0031985)
Mus musculus, miEAA, GO Annotations indirect mature

microRNAs (17):
mmu-miR-19b-3p, mmu-miR-3067-5p, mmu-miR-24-3p, mmu-miR-149-5p, mmu-miR-9-5p, mmu-miR-26a-5p, mmu-miR-136-5p, mmu-miR-760-5p, mmu-miR-873a-5p, mmu-miR-124-3p, mmu-miR-3062-5p, mmu-miR-1a-3p, mmu-miR-15a-5p, mmu-miR-362-5p, mmu-miR-17-5p, mmu-miR-340-5p, mmu-miR-324-3p
